Organism: Homo sapiens
Source: Enrichr library COVID-19 Related Gene Sets 2021
Set type: gene sets from coronavirus studies: infection signatures, host interactors and screen hits
Resource: https://maayanlab.cloud/covid19/

Genes (459):
AADAC, AAK1, ABCG2, ABHD16A, ABHD3, ABHD5, ABRACL, ABTB2, ACAA1, ACKR4, ACTB, ACTG1, ACTN4, ACTR10, ADGRF1, ADGRG6, ADI1, AGMO, AGPS, AGR2, AHCYL2, AKR1B10, AKR1C1, AKR1C2, AKR1C3,
ALDH1A1, ALDH1A3, ALDH3B1, ALG2, AMOTL2, ANO1, ANXA1, ANXA10, ANXA11, ANXA13, ANXA2, ANXA3, ANXA4, ARC, AREG, ARG2, ARL14, ARL2BP, ARMCX1, ARPC5L, ASCC3, ATG4A, ATP2B1, ATP6V0D1, ATP7B,
ATP9B, BAAT, BAG1, BAMBI, BANK1, BCAS1, BCCIP, BICC1, BLZF1, BTBD10, C4BPB, CA1, CA13, CA2, CALM2, CAMK2N1, CAPN1, CAPZB, CBX4, CCDC51, CCL15, CD24, CD55, CD9, CDC42SE1,
CDK2AP1, CEBPA, CEP170B, CHAC1, CHCHD3, CHUK, CLDN1, CLDN23, CLDN4, CLIC1, CLIC5, CLOCK, CLTB, CLU, CNKSR1, COMMD2, COMMD7, COPS9, CORO1B, CORO2A, CRELD2, CRYAB, CSRP1, CTNS, CTSE,
CTSL, CXCL1, CXCL16, CXCL3, CXCL8, CYCS, CYP2C18, CYP2C19, DDX47, DENR, DHX9, DKK1, DNAJA1, DNAJB11, DNAJC3, DNAJC9, DNTTIP2, DPP3, DSC2, DSEL, DUSP1, DUSP14, DUSP4, EDN1, EFNB2,
EGR1, ELF4, EMG1, EMP1, ENTPD5, ENTPD7, EPAS1, EPB41L5, EPHA2, EPN3, EREG, ESRP2, ETHE1, EWSR1, EXOC6B, EXT1, F2RL1, F3, FABP2, FABP5, FAIM, FAS, FBXO28, FDX1, FGFBP1,
FLRT3, FLVCR2, FOSB, FOSL1, FOXA1, FOXC1, FRMD3, FSIP2, FSTL3, FTL, FTSJ1, FUT4, GADD45B, GCLM, GCNT3, GDPD3, GEM, GFM1, GHITM, GIPC1, GJB3, GLRX2, GLRX3, GPAT3, GPD1L,
GPRC5A, GPS1, GRAMD1B, GRHL3, GSKIP, GTF2A2, GUCA2A, GUCY2C, HBEGF, HGSNAT, HIGD1A, HMOX2, HNRNPK, HNRNPM, HOPX, HPGD, HRAS, HS3ST1, HSD11B2, HSPA1A, HSPA1B, HSPA6, HSPA8, HSPBP1, HUS1,
ID1, ID2, ID3, ID4, IDH3A, IER2, IL18, IL1R2, IL1RN, IL33, INAFM2, IRAK2, JUP, KALRN, KIAA0040, KITLG, KLF13, KLHL5, KLK10, KRT17, KRT18, KRT19, KRT20, KRT23, KRT6B,
KRT7, KRT8, KRT80, LACTB2, LAD1, LAMC2, LAMTOR1, LCMT2, LGALS3, LGALS4, LGR4, LIPH, LMO4, LOXL4, LRRC1, LRRC59, LRRC66, LTBR, LXN, LYPD3, MALL, MAPRE3, MAT2A, MAX, MB21D2,
MCUR1, MED27, MFSD1, MFSD2A, MGST3, MICAL2, MICU2, MIER3, MISP, MMP1, MMP28, MOB3B, MPC1, MPRIP, MRM2, MRPL20, MRPL47, MT1E, MT1G, MTRF1L, MUC13, MUC2, MYD88, MYL12B, MYL9,
MYO5C, MYOF, NAA10, NABP1, NAGK, NAT1, NAT2, NDUFB3, NECTIN2, NFKBIB, NHERF1, NHSL1, NIFK, NIP7, NIPAL1, NLN, NME1, NMI, NMUR2, NOP16, NQO1, NR4A1, NSUN2, NT5C2, OAS1,
OCLN, ODC1, ORMDL2, OVOL2, PADI2, PALLD, PET117, PGP, PHACTR2, PHGR1, PHLDA2, PID1, PIP5K1B, PKIB, PKP2, PLAC8, PLBD1, PLCD3, PLEKHG1, PLK2, PLLP, PLPP1, PLSCR1, PNO1, POLR2G,
POLR2L, PPIC, PPL, PPP1R15A, PRPF18, PRPF3, PRR5L, PSMA3, PSMB5, PSMC1, PSMC3, PSMC4, PSMD1, PSMD14, PSMD3, PSMD6, PSMD9, PSME3, PTP4A1, PTS, QDPR, RAB10, RAB18, RAB27B, RAB32,
RAB35, RABIF, RALA, RAP2B, RASD1, RBM3, RBM45, REG4, REXO2, RGS2, RHOB, RHOD, RHPN2, RND3, RRP36, RSU1, RWDD4, S100A10, S100A16, S100P, SEC11C, SERAC1, SERPINB5, SERPINB6, SERPINB8,
SERTAD1, SF3B4, SFPQ, SFTA2, SGK1, SGMS2, SH3KBP1, SLC16A5, SLC20A1, SLC20A2, SLC25A20, SLC25A32, SLC25A46, SLC26A3, SLC27A4, SLC34A2, SLC35B1, SLC35D1, SLC35F6, SLC41A2, SLC6A9, SLPI, SMIM15, SNAP23, SNRNP25,
SNX7, SOCS3, SPAG1, SPDEF, SPTLC3, SRP19, SSBP1, SSPN, STRIP2, SULT1E1, SULT2B1, TACSTD2, TAGLN, TAP2, TBC1D2, TCTA, TDG, TGS1, THBS1, TIMM10, TIMM23, TIMM8B, TMBIM1, TMCC3, TMEM14A,
TMEM164, TMEM54, TMEM9B, TMSB4X, TMT1B, TNFAIP1, TNFRSF12A, TNFRSF21, TNNC1, TOM1L2, TPM1, TPMT, TRAF4, TRAPPC3, TRMT6, TRNP1, TSPAN8, TUBA1C, TXNRD1, UBR7, UGT2B15, UPP1, USP38, USP42, VCL,
VCP, VIPR1, WWC1, XRCC4, YWHAZ, ZDHHC6, ZFAND2A, ZNF561, ZNF593

Set: 500 genes up-regulated by SARS-CoV-1 in human intestinal organoids from GSE149312 24h
Study: GSE149312
